# Dendritic Cell, lymph node

Organism: Homo sapiens
Source: Human Reference Atlas ASCT+B tables
Organ: lymph node
References: Takahashi K, Kenji A, Norihiro T, Eisaku K, Takashi O, Kazuhiko H, Tadashi Y, Tadaatsu A. Morphological interactions of interdigitating dendritic cells with B and T cells in human mesenteric lymph nodes. Am J Pathol. 2001 Jul;1591:131-8. https://doi.org/10.1016/S0002-94401061680-X. PMID: 11438461; PMCID: PMC1850413.; https://doi.org/10.1016/S0002-94401061680-X; Summers KL, Hock BD, McKenzie JL, Hart DN. Phenotypic characterization of five dendritic cell subsets in human tonsils. Am J Pathol. 2001 Jul;1591:285-95. https://doi.org/10.1016/S0002-94401061694-X. PMID: 11438475; PMCID: PMC1850402.; https://doi.org/10.1016/S0002-94401061694-X; Egan C, Jaffe ES. Non-neoplastic histiocytic and dendritic cell disorders in lymph nodes. Semin Diagn Pathol. 2018 Jan;351:20-33. https://doi.org/10.1053/j.semdp.2017.11.002. Epub 2017 Nov 3. PMID: 29150219; PMCID: PMC5803315.

Gene markers (4):
CD83, CD40, ITGAX, HLA-DRA

Protein markers (9):
- PD-L1+
- HLA-DR+
- ICAM-1+
- S100+
- CD86+
- CD83+
- CD11c+
- CD40+
- CD80+

Located in: Interfollicular Cortex; Paracortical Cord; Medullary Cord
